Gene set: HUTU80
Species: Homo sapiens
Database: Harmonizome dataset CCLE Cell Line Gene Expression Profiles
Set type: cell line
Association: gene-cell line associations by differential expression of gene across cell lines
Measurement: gene expression by microarray

High expression (356):
FGF10, PAGE4, EDNRA, FGF8, TMEFF2, TMEM184C, SMR3A, CALHM5, ADAM2, FGF20, ROBO2, EPOP, ZNF503-AS2, TCF7L2, MICU3, LHX2, ZDHHC2, LOC730098, TNFRSF19, WTIP, ZNF503, SNCA, NPM3, KCNJ2, CCDC160,
USP27X, ZNF519, ENC1, DPPA2, SMR3B, MUC7, KCNJ2-AS1, HOATZ, UTF1, KERA, DACH1, KITLG, FAM171B, MAP3K4, PHF6, IFIH1, KLHL14, PCDH9, MIR1915HG, PCDH18, PAX6, PTPRZ1, SEMA3E, SPATA2L, ZNF540,
EPYC, SIK2, MGC45800, ARB2A, MTM1, GASK1B, TSPYL1, OSR2, CAVIN2, ZC3H15, TMEM41B, SACS, RRP15, GCG, MMRN1, LTK, BTG4, CEP112, HOXA4, CASKIN1, CALB2, SALL4, CNOT7, SLIT2, LGI1,
DPYD, DNAJC24, HSD17B14, ZFHX4, KIAA0825, ITSN1, DST, ITGAV, CERS1, EPHA7, LOC100507461, DSC1, MEOX2, SKIDA1, PAPSS1, LOC100506718, MID1, ALDH1A1, ASPNAT, SNX7, ZNF37A, VPS13B, MAPK11, RSPH4A, SAGE1,
POC1B, IPO7, MEIS3, ZNF248, FAAP20, DMRTC2, LUM, OXR1, LCA5, SLIT2-IT1, NEBL, CABS1, ABI2, EPHA5, PRMT9, SIX3, LINC00472, HOXB4, FBXW4, SELE, LEMD3, LLPH, GABRA2, DENND1A, CYFIP1,
HOXA5, OR52D1, MAGI2-AS3, ZNF260, ZNF865, ULK4, ELP4, SOWAHC, TMEM144, LRRTM4, ZNF354A, ANOS1, TMEM131, FRMD4B, LOC100507547, PAM, ARID2, TUBB2A, RBM20, MELTF-AS1, PIK3C2A, KRTAP4-7, FBXL16, SLF1, PLEKHG2,
OSBPL10, LINC00327, SYPL2, LRRC4C, GJA3, ASXL3, NFAT5, DSG1, ZNF771, PNPLA6, GABRB1, IRS1, NATD1, SEPTIN10, ZNF45, PTRHD1, ERBB4, MMP10, MC5R, FBXO33, ABRA, LOC100130502, FAM169A, HOXA2, INTU,
SPRY2, MCOLN1, RBPMS2, NR2F1, OPRM1, HCG4B, ACSS3, SLC25A35, KCNJ4, LIM2, DLG4, HEXB, IL17RD, CALHM4, IVNS1ABP, GPR155, SEC14L1, ELFN1, ZNF565, ASMTL, LOC100507520, GAD1, DSE, CIBAR1-DT, FRG2C,
DLGAP1, CFAP418, CAND2, CUL7, OR5E1P, MNT, LHX4, MLLT10, F9, ANKRD28, SMCO1, RASL10A, ATP9A, OTX2, PLEKHA8, CLCN5, TKTL2, ECEL1, OR10H2, HMCN1, LRP4, DELE1, LOC100506351, LRSAM1, TMEM88,
NELL2, MAPK12, REEP2, LOC648691, ESRRG, NISCH, GPR37, DNAJC8, LOC154872, INSL5, PHYHIP, NAB2, SOX2, DPF1, TUBB2B, GPSM1, ZFP14, DUSP6, METTL9, ZNF607, C2CD4C, LINC02961, WNT16, GLRA1, CPT1C,
VRK2, TSPAN16, AXIN2, CA11, PALM, TYMSOS, SAMD1, PI15, GALNT16, ATP1B4, ADGRA3, TTC29, ISOC1, ISYNA1, DOCK1, MED11, ZNF442, FTHL17, MAGEL2, OSBPL1A, SERTAD1, SSPOP, OTX2-AS1, ZNF239, GAS2L1,
ZFP64, PIERCE1, PRRT2, SFTA1P, VTA1, FGD5, SHC2, VGLL2, HDGFL2, NSMF, ZNF573, RXFP3, KRTAP4-9, ANP32D, HSD11B1L, C20orf173, ASB5, BBLN, ADGRL2, PABPC1L, DDHD1, FUOM, CNPY1, ODAD1, POLR2A,
HOXB5, BLOC1S4, SPNS1, SARS2, ZNF235, ZNF567, TMEM200B, MAP3K12, KCNN1, DCDC1, PRSS58, OLFM2, FIZ1, WNT3, NKX3-2, SP8, KREMEN2, MTAP, TMEM63B, SLC17A7, LIN7A, KRT40, SHANK3, CDC34, ADGRL1,
TEAD2, LOC113230, TRAPPC8, GRPR, SOX18, GLI1, MAP6D1, ADAMTS10, SERPINI1, H2AJ, LINC01549, TTL, CTXN1, RANBP2, PNISR, ZBTB17, SYCE3, AP1S2, SIX5, LOC100505555, BTNL9, KIF7, PDZD4, AP4M1, RBMS3,
LINC00862, ANXA1, NDST4, RBM12B-AS1, ZNF283, KCNV2

Low expression (112):
- LOC100126784
- GADD45A (growth arrest and DNA damage inducible alpha)
- RNF103 (ring finger protein 103)
- PNPO (pyridoxamine 5'-phosphate oxidase)
- ENKUR (enkurin, TRPC channel interacting protein)
- PIGK (phosphatidylinositol glycan anchor biosynthesis class K)
- BARX2 (BARX homeobox 2)
- OR8B2 (olfactory receptor family 8 subfamily B member 2)
- SAMD13 (sterile alpha motif domain containing 13)
- LINC01587 (long independently transcribed non-coding RNA 1587)
- SPDYA (speedy/RINGO cell cycle regulator family member A)
- SCOC (short coiled-coil protein)
- IL33 (interleukin 33)
- NXF5 (nuclear RNA export factor 5)
- RNF181 (ring finger protein 181)
- BRWD3 (bromodomain and WD repeat domain containing 3)
- PRKACG (protein kinase cAMP-activated catalytic subunit gamma)
- OIT3 (oncoprotein induced transcript 3)
- LRG1 (leucine rich alpha-2-glycoprotein 1)
- NQO1 (NAD(P)H quinone dehydrogenase 1)
- CD47 (CD47 molecule)
- LRRCC1 (leucine rich repeat and coiled-coil centrosomal protein 1)
- IFNA10 (interferon alpha 10)
- ZNF329 (zinc finger protein 329)
- CCDC169 (coiled-coil domain containing 169)
- MRPL35 (mitochondrial ribosomal protein L35)
- PPP3CA (protein phosphatase 3 catalytic subunit alpha)
- PSMD10 (proteasome 26S subunit, non-ATPase 10)
- MCEE (methylmalonyl-CoA epimerase)
- SEL1L (SEL1L adaptor subunit of SYVN1 ubiquitin ligase)
- CASP8 (caspase 8)
- MBNL2 (muscleblind like splicing regulator 2)
- RAB21 (RAB21, member RAS oncogene family)
- LOC100506325
- LOC100507600
- FAM99B (family with sequence similarity 99 member B)
- IFT46 (intraflagellar transport 46)
- ZBTB7C-AS2 (ZBTB7C antisense RNA 2)
- IFT57 (intraflagellar transport 57)
- LINC00619 (long independently transcribed non-coding RNA 619)
- TMED2 (transmembrane p24 trafficking protein 2)
- DPP7 (dipeptidyl peptidase 7)
- TRIM56 (tripartite motif containing 56)
- CFAP65 (cilia and flagella associated protein 65)
- ODF2L (outer dense fiber of sperm tails 2 like)
- GTPBP10 (GTP binding protein 10)
- ARHGAP18 (Rho GTPase activating protein 18)
- TGOLN2 (trans-golgi network protein 2)
- MLX (MAX dimerization protein MLX)
- ATP2B4 (ATPase plasma membrane Ca2+ transporting 4)
- NRSN1 (neurensin 1)
- DAP (death associated protein)
- SELENOT (selenoprotein T)
- CLSTN2 (calsyntenin 2)
- RBM43 (RNA binding motif protein 43)
- ANKH (ANKH inorganic pyrophosphate transport regulator)
- TRPV4 (transient receptor potential cation channel subfamily V member 4)
- FOLH1 (folate hydrolase 1)
- VSIG1 (V-set and immunoglobulin domain containing 1)
- ATG4A (autophagy related 4A cysteine peptidase)
- HOPX (HOP homeobox)
- NCALD (neurocalcin delta)
- EVPL (envoplakin)
- KLHL20 (kelch like family member 20)
- ARRDC4 (arrestin domain containing 4)
- MYLIP (myosin regulatory light chain interacting protein)
- SLAMF1 (signaling lymphocytic activation molecule family member 1)
- MAP3K5 (mitogen-activated protein kinase kinase kinase 5)
- TRIM5 (tripartite motif containing 5)
- ACOX2 (acyl-CoA oxidase 2)
- PATE2 (prostate and testis expressed 2)
- C14orf39 (chromosome 14 open reading frame 39)
- GALNT7 (polypeptide N-acetylgalactosaminyltransferase 7)
- SPAG17 (sperm associated antigen 17)
- SMARCA2 (SWI/SNF related BAF chromatin remodeling complex subunit ATPase 2)
- LRRC8D (leucine rich repeat containing 8 VRAC subunit D)
- SLC22A15 (solute carrier family 22 member 15)
- SLC18B1 (solute carrier family 18 member B1)
- OMP (olfactory marker protein)
- KANK4 (KN motif and ankyrin repeat domains 4)
- OR1J4 (olfactory receptor family 1 subfamily J member 4)
- TXNIP (thioredoxin interacting protein)
- PHEX (phosphate regulating endopeptidase X-linked)
- NMI (N-myc and STAT interactor)
- HVCN1 (hydrogen voltage gated channel 1)
- C4orf33 (chromosome 4 open reading frame 33)
- PSORS1C2 (psoriasis susceptibility 1 candidate 2)
- CYP17A1 (cytochrome P450 family 17 subfamily A member 1)
- ABCB4 (ATP binding cassette subfamily B member 4)
- LGALS3BP (galectin 3 binding protein)
- CNOT12 (CCR4-NOT transcription complex subunit 12)
- BBX (BBX high mobility group box domain containing)
- ZNF835 (zinc finger protein 835)
- CST5 (cystatin D)
- FNDC3A (fibronectin type III domain containing 3A)
- LOC100506725
- ZNF208 (zinc finger protein 208)
- PPIL3 (peptidylprolyl isomerase like 3)
- LIMA1 (LIM domain and actin binding 1)
- GFPT1 (glutamine--fructose-6-phosphate transaminase 1)
- TBX20 (T-box transcription factor 20)
- TMEM182 (transmembrane protein 182)
- KIF13B (kinesin family member 13B)
- B4GALT4 (beta-1,4-galactosyltransferase 4)
- ART5 (ADP-ribosyltransferase 5)
- TIFA (TRAF interacting protein with forkhead associated domain)
- RAMP3 (receptor activity modifying protein 3)
- PSMB8 (proteasome 20S subunit beta 8)
- CDC37L1 (cell division cycle 37 like 1, HSP90 cochaperone)
- APOL5 (apolipoprotein L5)
- CIB1 (calcium and integrin binding 1)
- ZCCHC13 (zinc finger CCHC-type containing 13)
